# regulation of mast cell degranulation

Organism: Macaca mulatta
Source: Gene Ontology annotations
Aspect: biological process
Evidence codes: IBA biological aspect of ancestor; IEA electronic annotation

Any process that modulates the frequency, rate, or extent of mast cell degranulation.

Genes annotated directly (1):
- FERRY3 (FERRY endosomal RAB5 effector complex subunit 3): involved in, IBA

Genes annotated directly: involved in, IEA (4):
- ADGRE2 (adhesion G protein-coupled receptor E2)
- FES (FES proto-oncogene, tyrosine kinase)
- RAC2 (Rac family small GTPase 2)
- UNC13D (unc-13 homolog D)

Further genes annotated to more specific terms (8):
- CD300A (CD300a molecule)
- CD84 (CD84 molecule)
- FGR (FGR proto-oncogene, Src family tyrosine kinase)
- PLA2G3 (phospholipase A2 group III)
- SNX4 (sorting nexin 4)
- SPHK2 (sphingosine kinase 2)
- VAMP7 (vesicle associated membrane protein 7)
- VAMP8 (vesicle associated membrane protein 8)

Identifier: GO:0043304
Synonyms: regulation of mast cell granule exocytosis
Parent terms: is a regulation of myeloid leukocyte mediated immunity; is a regulation of leukocyte degranulation
Regulates: regulates mast cell degranulation
Child terms with annotated genes: negative regulation of mast cell degranulation (2); positive regulation of mast cell degranulation (6)
